Gene set: nucleotide receptor activity (GO:0016502)
Species: Danio rerio
Database: FishEnrichr library GO Molecular Function 2018
Set type: genes annotated to a Gene Ontology molecular function

Genes (10):
- p2rx1 (purinergic receptor P2X, ligand-gated ion channel, 1)
- p2rx4b (purinergic receptor P2X, ligand-gated ion channel, 4b)
- p2rx4a (purinergic receptor P2X, ligand-gated ion channel, 4a)
- p2rx3b (purinergic receptor P2X, ligand-gated ion channel, 3b)
- p2rx5 (purinergic receptor P2X, ligand-gated ion channel, 5)
- p2rx7 (purinergic receptor P2X, ligand-gated ion channel, 7)
- p2rx2 (purinergic receptor P2X, ligand-gated ion channel, 2)
- p2rx3a (purinergic receptor P2X, ligand-gated ion channel, 3a)
- nnr (nanor)
- p2rx8 (purinergic receptor P2X, ligand-gated ion channel, 8)
